Organism: Mus musculus
Source: miEAA, miRTarBase mature

microRNAs (1):
- mmu-miR-297a-5p

microRNA set: Lss
